Post-Elongation Processing of the Transcript
Homo sapiens, Harmonizome dataset Reactome Pathways 2014

Link: http://www.reactome.org/PathwayBrowser/#/R-HSA-76044
Set type: pathway

Genes (42):
- SRSF5 (serine and arginine rich splicing factor 5)
- CPSF3 (cleavage and polyadenylation specific factor 3)
- CSTF1 (cleavage stimulation factor subunit 1)
- SNRPF (small nuclear ribonucleoprotein polypeptide F)
- CDC40 (cell division cycle 40)
- SRSF9 (serine and arginine rich splicing factor 9)
- SNRPD3 (small nuclear ribonucleoprotein D3 polypeptide)
- RNPS1 (RNA binding protein with serine rich domain 1)
- NCBP2 (nuclear cap binding protein subunit 2)
- ZNF473 (zinc finger protein 473)
- UPF3B (UPF3B regulator of nonsense mediated mRNA decay)
- CSTF2 (cleavage stimulation factor subunit 2)
- PAPOLA (poly(A) polymerase alpha)
- LSM11 (LSM11, U7 small nuclear RNA associated)
- SRRM1 (serine and arginine repetitive matrix 1)
- CSTF3 (cleavage stimulation factor subunit 3)
- DHX38 (DEAH-box helicase 38)
- SNRPE (small nuclear ribonucleoprotein polypeptide E)
- SRSF4 (serine and arginine rich splicing factor 4)
- PABPN1 (poly(A) binding protein nuclear 1)
- SNRPB (small nuclear ribonucleoprotein polypeptides B and B1)
- CPSF7 (cleavage and polyadenylation specific factor 7)
- SRSF1 (serine and arginine rich splicing factor 1)
- U2AF1 (U2 small nuclear RNA auxiliary factor 1)
- CPSF2 (cleavage and polyadenylation specific factor 2)
- U2AF2 (U2 small nuclear RNA auxiliary factor 2)
- RBM8A (RNA binding motif protein 8A)
- SRSF7 (serine and arginine rich splicing factor 7)
- SRSF6 (serine and arginine rich splicing factor 6)
- ALYREF (Aly/REF export factor)
- SNRPG (small nuclear ribonucleoprotein polypeptide G)
- PCF11 (PCF11 cleavage and polyadenylation factor subunit)
- SRSF11 (serine and arginine rich splicing factor 11)
- SLBP (stem-loop histone mRNA binding protein)
- NCBP1 (nuclear cap binding protein subunit 1)
- MAGOH (mago homolog, exon junction complex subunit)
- SRSF2 (serine and arginine rich splicing factor 2)
- NUDT21 (nudix hydrolase 21)
- LSM10 (LSM10, U7 small nuclear RNA associated)
- CPSF1 (cleavage and polyadenylation specific factor 1)
- SRSF3 (serine and arginine rich splicing factor 3)
- CLP1 (cleavage factor polyribonucleotide kinase subunit 1)
